SNX31 (Homo sapiens): relations recorded in curated interaction databases

SNX31 interacts with ATP5F1A (IntAct/BioGRID) [PMID 30021884]; GOPC (IntAct/BioGRID) [PMID 32296183]; LZTS2 (IntAct/BioGRID) [PMID 25416956]; NRBP1 (IntAct/BioGRID) [PMID 32296183]; NUDCD2 (IntAct) [PMID 25036637]; RAC1 (IntAct/BioGRID) [PMID 27107012]; RNF123 (BioGRID) [PMID 29676528]; TRIM69 (BioGRID) [PMID 33961781].